Organism: Homo sapiens
Source: Probes & Drugs

Targets (7):
- ADRB1 (adrenoceptor beta 1): biochemical pActivity 5.36
- ADRB2 (adrenoceptor beta 2): biochemical pActivity 5.58
- DRD3 (dopamine receptor D3): biochemical pActivity 6.84
- DRD4 (dopamine receptor D4): biochemical pActivity 5.86
- GLR1: biochemical pActivity 5.66
- TXNRD1 (thioredoxin reductase 1): biochemical pActivity 5.35
- TXNRD2 (thioredoxin reductase 2): biochemical pActivity 5.12

Compound: PSEUDOHYPERICIN
